Organism: Candida tropicalis MYA-3404
Source: Gene Ontology annotations
Aspect: biological process
Evidence codes: IEA electronic annotation

Genes annotated directly (2):
- OLE1 (stearoyl-CoA 9-desaturase): acts upstream of or within, IEA
- CTRG_00683 (uncharacterized protein): acts upstream of or within, IEA

Further genes annotated to more specific terms (1):
AFL1

GO term: lipid droplet organization
A process that is carried out at the cellular level which results in the assembly, arrangement of constituent parts, or disassembly of a lipid particle.
Identifier: GO:0034389
Synonyms: adiposome organization; lipid body organization; lipid particle organisation; lipid particle organization
Parent terms: is a organelle organization
Child terms with annotated genes: lipid droplet disassembly (1)
